Organism: Homo sapiens
Source: miEAA, NPInter mature

microRNAs (20):
hsa-miR-106a-3p, hsa-miR-203a-3p, hsa-miR-221-3p, hsa-miR-3180-3p, hsa-miR-518d-3p, hsa-miR-518e-3p, hsa-miR-518f-3p, hsa-miR-519a-3p, hsa-miR-519b-3p, hsa-miR-519c-3p, hsa-miR-520c-3p, hsa-miR-520f-3p, hsa-miR-522-3p, hsa-miR-523-3p, hsa-miR-526a-5p, hsa-miR-549a-3p, hsa-miR-589-3p, hsa-miR-600, hsa-miR-636, hsa-miR-665

microRNA set: NFYA
